# PD085919

Organism: Homo sapiens
Source: Probes & Drugs

Targets (91):
- MATK (megakaryocyte-associated tyrosine kinase): biochemical pActivity 5.9
- AURKB (aurora kinase B): biochemical pActivity 7.2
- PTK2B (protein tyrosine kinase 2 beta): biochemical pActivity 6.5
- NTRK3 (neurotrophic receptor tyrosine kinase 3): biochemical pActivity 8.2
- CDK7 (cyclin dependent kinase 7): biochemical pActivity 6.7
- ITK (IL2 inducible T cell kinase): biochemical pActivity 7.7
- SLK (STE20 like kinase): biochemical pActivity 6.5
- FLT4 (fms related receptor tyrosine kinase 4): biochemical pActivity 6.8
- TYK2 (tyrosine kinase 2): biochemical pActivity 6.6
- SRC (SRC proto-oncogene, non-receptor tyrosine kinase): biochemical pActivity 6.8
- BLK (BLK proto-oncogene, Src family tyrosine kinase): biochemical pActivity 6.7
- GSK3B (glycogen synthase kinase 3 beta): biochemical pActivity 5.9
- STK3 (serine/threonine kinase 3): biochemical pActivity 6.2
- DYRK1A (dual specificity tyrosine phosphorylation regulated kinase 1A): biochemical pActivity 6.6
- MARK2 (microtubule affinity regulating kinase 2): biochemical pActivity 7.1
- IRAK1 (interleukin 1 receptor associated kinase 1): biochemical pActivity 6.5
- MAP4K2 (mitogen-activated protein kinase kinase kinase kinase 2): biochemical pActivity 7.4
- CLK2 (CDC like kinase 2): biochemical pActivity 6.5
- MELK (maternal embryonic leucine zipper kinase): biochemical pActivity 6.3
- TAOK1 (TAO kinase 1): biochemical pActivity 5.4
- CSNK1D (casein kinase 1 delta): biochemical pActivity 6.6
- CDK1 (cyclin dependent kinase 1): biochemical pActivity 6.4
- FRK (fyn related Src family tyrosine kinase): biochemical pActivity 6.2
- TSSK1B (testis specific serine kinase 1B): biochemical pActivity 6.3
- CSNK2A1 (casein kinase 2 alpha 1): biochemical pActivity 5.9
- RPS6KA3 (ribosomal protein S6 kinase A3): biochemical pActivity 6.1
- PDPK1 (3-phosphoinositide dependent protein kinase 1): biochemical pActivity 5.8
- PASK (PAS domain containing serine/threonine kinase): biochemical pActivity 6.6
- FLT1 (fms related receptor tyrosine kinase 1): biochemical pActivity 7.1
- CHEK2 (checkpoint kinase 2): biochemical pActivity 6.5
- SGK2 (serum/glucocorticoid regulated kinase 2): biochemical pActivity 5.9
- RPS6KB1 (ribosomal protein S6 kinase B1): biochemical pActivity 6.3
- AURKA (aurora kinase A): biochemical pActivity 6.9
- CSNK1A1 (casein kinase 1 alpha 1): biochemical pActivity 5.9
- CAMK2G (calcium/calmodulin dependent protein kinase II gamma): biochemical pActivity 5.5
- PAK4 (p21 (RAC1) activated kinase 4): biochemical pActivity 5.8
- CDK2 (cyclin dependent kinase 2): biochemical pActivity 6.1
- KDR (kinase insert domain receptor): biochemical pActivity 6.6
- CHEK1 (checkpoint kinase 1): biochemical pActivity 5.9
- SYK (spleen associated tyrosine kinase): biochemical pActivity 7.8
- RET (ret proto-oncogene): biochemical pActivity 7.3
- CAMK2D (calcium/calmodulin dependent protein kinase II delta): biochemical pActivity 5.3
- CLK4 (CDC like kinase 4): biochemical pActivity 7.1
- PLK4 (polo like kinase 4): biochemical pActivity 6.7
- MAP4K4 (mitogen-activated protein kinase kinase kinase kinase 4): biochemical pActivity 6.5
- PHKG2 (phosphorylase kinase catalytic subunit gamma 2): biochemical pActivity 6.0
- MINK1 (misshapen like kinase 1): biochemical pActivity 5.9
- FGFR1 (fibroblast growth factor receptor 1): biochemical pActivity 6.3
- AXL (AXL receptor tyrosine kinase): biochemical pActivity 7.2
- LYN (LYN proto-oncogene, Src family tyrosine kinase): biochemical pActivity 6.6
- TBK1 (TANK binding kinase 1): biochemical pActivity 6.8
- MAPK8 (mitogen-activated protein kinase 8): biochemical pActivity 5.9
- BRSK1 (BR serine/threonine kinase 1): biochemical pActivity 5.3
- SRPK1 (SRSF protein kinase 1): biochemical pActivity 5.8
- MKNK2 (MAPK interacting serine/threonine kinase 2): biochemical pActivity 5.5
- NTRK2 (neurotrophic receptor tyrosine kinase 2): biochemical pActivity 6.9
- PKN2 (protein kinase N2): biochemical pActivity 6.3
- ROS1 (ROS proto-oncogene 1, receptor tyrosine kinase): biochemical pActivity 5.9
- ROCK1 (Rho associated coiled-coil containing protein kinase 1): biochemical pActivity 6.3
- ROCK2 (Rho associated coiled-coil containing protein kinase 2): biochemical pActivity 6.0
- HIPK2 (homeodomain interacting protein kinase 2): biochemical pActivity 5.9
- PRKAA1 (protein kinase AMP-activated catalytic subunit alpha 1): biochemical pActivity 6.9
- FGFR3 (fibroblast growth factor receptor 3): biochemical pActivity 6.8
- CSNK1G2 (casein kinase 1 gamma 2): biochemical pActivity 6.3
- CHUK (component of inhibitor of nuclear factor kappa B kinase complex): biochemical pActivity 5.7
- FLT3 (fms related receptor tyrosine kinase 3): biochemical pActivity 8.1
- CSNK1G1 (casein kinase 1 gamma 1): biochemical pActivity 5.8
- STK17A (serine/threonine kinase 17a): biochemical pActivity 7.1
- LCK (LCK proto-oncogene, Src family tyrosine kinase): biochemical pActivity 6.2
- FER (FER tyrosine kinase): biochemical pActivity 7.1
- PRKCD (protein kinase C delta): biochemical pActivity 5.4
- NEK4 (NIMA related kinase 4): biochemical pActivity 6.0
- NTRK1 (neurotrophic receptor tyrosine kinase 1): biochemical pActivity 7.2
- JAK3 (Janus kinase 3): biochemical pActivity 6.4
- PRKACA (protein kinase cAMP-activated catalytic subunit alpha): biochemical pActivity 5.2
- JAK2 (Janus kinase 2): biochemical pActivity 7.3
- MARK3 (microtubule affinity regulating kinase 3): biochemical pActivity 6.0
- FES (FES proto-oncogene, tyrosine kinase): biochemical pActivity 6.6
- GSK3A (glycogen synthase kinase 3 alpha): biochemical pActivity 5.7
- LIMK1 (LIM domain kinase 1): biochemical pActivity 5.7
- CSF1R (colony stimulating factor 1 receptor): biochemical pActivity 6.5
- MAP4K5 (mitogen-activated protein kinase kinase kinase kinase 5): biochemical pActivity 6.7
- ABL1 (ABL proto-oncogene 1, non-receptor tyrosine kinase): biochemical pActivity 6.8
- CAMK2B (calcium/calmodulin dependent protein kinase II beta): biochemical pActivity 5.4
- NEK2 (NIMA related kinase 2): biochemical pActivity 5.3
- IRAK4 (interleukin 1 receptor associated kinase 4): biochemical pActivity 6.0
- CDK5 (cyclin dependent kinase 5): biochemical pActivity 6.4
- PRKCG (protein kinase C gamma): biochemical pActivity 5.9
- ALK (ALK receptor tyrosine kinase): biochemical pActivity 6.4
- INSR (insulin receptor): biochemical pActivity 6.2
- FYN (FYN proto-oncogene, Src family tyrosine kinase): biochemical pActivity 6.6
